microRNA set: Myocytes Cardiac
Species: Rattus norvegicus
Database: miEAA, miRWalk Organs mature

microRNAs (11):
rno-miR-499-5p, rno-miR-133a-3p, rno-miR-21-5p, rno-miR-16-5p, rno-miR-322-5p, rno-miR-214-3p, rno-miR-27a-3p, rno-miR-15b-5p, rno-miR-1-3p, rno-miR-195-5p, rno-miR-133b-3p
